iModulon: FixK2-1 iModulon
Species: Bradyrhizobium diazoefficiens USDA 110
Database: iModulonDB, dataset modulome
Regulator: FixK2
Function: Oxidative adaptation
Category: Stress
Overlap with the known regulon: precision 19%, recall 23%
Method: independent component analysis of an RNA expression compendium
Expression variance explained: 1.50%

Member genes:
- bsr5776
- bsr7036
- bll7086
- blr5775
- blr8226
- blr5774
- blr5777
- bsr7087
- blr7680
- bll2515
- blr4117
- blr5778
- blr2611
- blr4113
- bll3115
- bll5770
- bsr5316
- blr4659
- blr7873
- bll6933
- blr4660
- blr2659
- bll6063
- blr7706
- bsr5273
- blr3523
- blr4116
- bll7987
- blr7874
- blr3478
- blr3458
- blr2769
- bsl5002
- bll5771
- blr7346
- blr0497
- blr3128
- blr4230
- bll2664
- bsl2070
- bll5772
- bll7986
- bsl4647
- blr4637
- bll4818
- blr3457
- blr1288
- blr4658
- bll2647
- blr0471
- bsr6522
- bsr0470
- bll6065
- blr3479
- blr2767
- bll2329
- blr6062
- bll6068
- bll2516
- blr8190
- blr6071
- blr7053
- blr2671
- blr3464
- bll0052
- bsr2770
- blr1309
- blr8042
- bll3481
- bll6956
- blr3815
- blr1578
- blr7228
- blr4655
- bll8295
- bsr2991
- bll4816
- bll7989
- bll2757
- bll2665
- bll6064
- blr4112
- bll2518
- bll3480
- blr3474
- blr5150
- bll2517
- blr3477
- blr4240
- blr6317
- bsr4957
- bll3463
- bll4817
- bll4815
- bll3117
- bll6893
- bll5079
- blr4654
- bll2662
- blr7650
- blr7054
- bll2663
- bll2661
- blr3456
- bll5080
- bll3116
- bll3462
- bll5176
- bsr6066
- bll6061
- blr4653
- bll3476
- bll4643
- blr2071
- bll0330
- bll4651
- blr3482
- bll3460
- blr7666
- bll7990
- blr4923
- bll4648
